# PMC9585487-NIHMS1838959-supplement-4.xlsx-Upregulated-Table S3 FOXC1 Regulated Genes FOXC1

Organism: Homo sapiens
Source: Enrichr library Rummagene transcription factors
Set type: gene sets mined from supplementary tables of open-access papers
Resource: https://rummagene.com/

Genes (368):
NUTM2G, F3, CTPS1, CPOX, EPHB2, FHL2, ARPC5L, AEN, MAGOH, RPN1, USP36, HSPA8, RUMY4, TPM2, TOMM5, TNFRSF11B, SMN2, EMC1, ENO1, ALDH1A3, PRKCA, B2M, IMP3, SMG1, FBL,
TUFM, LY6K, NME1-NME2, DYNC1H1, CDK6, SERINC2, POLR2L, EIF6, NES, TUBB6, SRM, JMJD6, CCND3, PRMT1, TXN, IER5, MRTO4, PGAM4, ITGA2, PUF60, TRAPPC5, RUMY2, AGRN, SERPINE2, ADM,
LOXL2, MGST1, OAZ1, CCT6A, MACF1, CYTL1, DENND3, NT5E, SSB, ATF3, PKM, ZPR1, FAM43A, DNAJB1, PCNA, PSMD2, PA2G4, TFPI2, TUBA1B, FOSL1, CSMD2, TICAM2, EHD2, SMS, HAUS7,
NUTM2B, SORD, PENK, TIPARP, AATF, JPT2, NF2, NUTM2A, HSPH1, CD55, CAPN2, TRPA1, SLCO4A1, BCAR1, TPM3, YIF1B, SNU13, SSR4, COL6A3, JPT1, SNRPB, NEXN, GAPDH, COX4I1, ASTN2,
NOMO1, LGALS1, RPS27L, EIF4G1, ATXN10, CLSPN, NOMO3, H2BC13, CD151, KIAA1549L, COL6A2, BID, GREM1, PPM1G, NUTM2D, HSPD1, JKAMP, HEXB, C1QBP, MT1X, MAP3K14, MYLK, GNB3, EDARADD, ANXA2,
MMP1, GDI1, ADRB2, GPX1, TUBB4B, CD44, CLIC1, TACC3, HSP90AB3P, NOMO2, IGFBP5, PPME1, STC2, TRAP1, HSP90AA1, HIPK2, CDKN1A, TPI1, FKBP4, SDC3, RCC1, SH3RF1, QSOX1, TYW3, NUTM2F,
DKK1, NME1, PPIB, TAGLN2, S100A6, PFDN1, ST3GAL5, IGF2, CDC20, NOP56, SOX8, AHSA1, NR2F2, NQO1, LTBP1, MYOF, TMEM156, CCT7, PAICS, DRAP1, BOLA2B, STK32B, PLEKHA6, PAPPA, PNO1,
USB1, BAG3, RAN, SLC52A1, RRM2, ZNF526, EMC7, FSTL3, TRNP1, MRPS12, FST, CAV1, MYL6, PLAU, CSPG4, LMAN2, EP400, CAVIN1, JAG1, POLR3K, CYGB, NOLC1, NME2, GLRX3, RND3,
KAT2A, DHX37, IKBIP, ANXA2P2, EIF5A, CCN1, SMAP2, PTMA, H2AC4, SMN1, IGFBP7, NHSL3, STRAP, PSMC3IP, GPRC5A, HSPA1A, SMURF2, PFN1, SERPINE1, GFPT2, BAK1, EBNA1BP2, MAP1A, RPL37A, PLXNA4,
RAB5IF, RPL37AP8, CCT5, IDH3B, EIF5AL1, UMPS, PLEC, DDX47, PIDD1, ADARB1, IFIT2, KCNN4, COLEC10, RPS19, UNC5C, FTL, COTL1, THY1, ANXA1, PGAM1, SCRIB, GTF2H5, TMTC1, PRKDC, CDRT4,
ABCE1, HNRNPAB, ATP5F1B, RANBP1, FAT1, IRAK1, ABLIM3, AXL, HSPG2, MYBBP1A, PTX3, NME2P1, NHP2, HSPA4, PLXNA2, SPR, TMEM158, DUSP1, CCND1, BIRC5, PLOD1, PLCH2, SLC2A1, RAB3B, PHB1,
RUMY1, CYP1B1, EFHD2, CDC42EP3, RPL8, BOLA2, RELN, SACK1H, TM2D3, VDAC1, STAC, NETO2, OXTR, COX5B, MSX1, THBS1, MRPL55, RPS2, DEDD2, IL7R, PSMD8, TUBA1C, GFRA1, PRDX1, STIP1,
CYC1, HSPA1B, HSP90AB1, LDHB, P3H2, SLC52A2, TNFRSF12A, FBN1, FUS, UPK3BL1, MT2A, MRPL12, PTPRF, AHNAK, LDHA, ZMAT3, TXNRD1, CPA4, NSUN2, COL6A1, NUTM2E, FAT3, UBE2S, MYH9, HERC1,
HSP90AA4P, CFL1, PRSS23, RUMY3, UQCC3, NUDC, CALR, CRIM1, TMEM132B, HMGA1, HSPE1, TYMS, PRELID1, PEA15, CCDC86, TM4SF1, NKX2-5, NUCLEOLIN, ACTB, MDN1, EIF2S1, ADRM1, RPL27, SYNC, SRSF2,
PKMYT1, GALNT2, SRRT, COX8A, MGLL, LMNA, NOP58, HUWE1, MIF, EHD4, DNMBP, KIFC3, HERC2, H2AC8, AHNAK2, IFIT3, PABPC4, MBNL1

Study: PMC9585487
